PMC5688138-41467 2017 1366 MOESM4 ESM.docx-1-CTCF CTCF
Homo sapiens, Enrichr library Rummagene transcription factors

Study: PMC5688138
Set type: gene sets mined from supplementary tables of open-access papers
Resource: https://rummagene.com/

Genes (17):
- AMER1 (APC membrane recruitment protein 1)
- BCO2 (beta-carotene oxygenase 2)
- CCND1 (cyclin D1)
- CDH11 (cadherin 11)
- CTBP1 (C-terminal binding protein 1)
- FBXO32 (F-box protein 32)
- FGFBP1 (fibroblast growth factor binding protein 1)
- GRAMD2A (GRAM domain containing 2A)
- IFIT2 (interferon induced protein with tetratricopeptide repeats 2)
- IGFBP2 (insulin like growth factor binding protein 2)
- MMP10 (matrix metallopeptidase 10)
- NGFR (nerve growth factor receptor)
- SNAI1 (snail family transcriptional repressor 1)
- SNAI2 (snail family transcriptional repressor 2)
- TBP (TATA-box binding protein)
- TWIST2 (twist family bHLH transcription factor 2)
- WNT10A (Wnt family member 10A)
